PAOs oxidise polyamines to amines
Homo sapiens, miEAA, miRPathDB Reactome mature

microRNAs (1):
hsa-miR-564
